MCM8-MCM9 complex
Danio rerio, Gene Ontology annotations

A hexameric protein complex composed of MCM8 and MCM9 and involved in homologous recombination repair following DNA interstrand cross-links.

Identifier: GO:0097362
Parent terms: is a MCM complex
Aspect: cellular component
Evidence codes: IEA electronic annotation

Genes annotated directly (2):
- mcm8 (minichromosome maintenance 8 homologous recombination repair factor): part of, IEA
- mcm9 (minichromosome maintenance 9 homologous recombination repair factor): part of, IEA
